Organism: Homo sapiens
Source: GenCC gene-disease validity submissions

Genes (1):
- TTC8 (tetratricopeptide repeat domain 8): moderate (autosomal recessive, Ambry Genetics); strong (autosomal recessive, Genomics England PanelApp); strong (autosomal recessive, Labcorp Genetics (formerly Invitae)) PMID:16308660 PMID:16877420; definitive (autosomal recessive, G2P); 1 more

Disease: Bardet-Biedl syndrome 8
Identifier: MONDO:0014436
